POU domain binding
Rattus norvegicus, Gene Ontology annotations

Binding to a POU domain of a protein. The POU domain is a bipartite DNA binding domain composed of two subunits separated by a non-conserved region of 15-55 amino acids; it is found in several eukaryotic transcription factors.

Identifier: GO:0070974
Parent terms: is a protein domain specific binding
Aspect: molecular function
Evidence codes: IEA electronic annotation; ISO sequence orthology

Genes annotated directly (1):
- Ar (androgen receptor): enables, ISO

Genes annotated directly: enables, IEA (4):
Nfkbiz, Pou2af1, Pou2af2, Pou2af3
